Gene set: AUTOIMMUNE LYMPHOPROLIFERATIVE SYNDROME
Species: Homo sapiens
Database: Enrichr library Jensen DISEASES Curated 2025
Set type: genes associated with a disease
Resource: http://diseases.jensenlab.org/

Genes (9):
- CASP10 (caspase 10)
- NRAS (NRAS proto-oncogene, GTPase)
- MAGT1 (magnesium transporter 1)
- CTLA4 (cytotoxic T-lymphocyte associated protein 4)
- KRAS (KRas proto-oncogene, GTPase)
- STAT3 (signal transducer and activator of transcription 3)
- PIK3CD (phosphatidylinositol-4,5-bisphosphate 3-kinase catalytic subunit delta)
- FAS (Fas cell surface death receptor)
- FASLG (Fas ligand)
